Organism: Homo sapiens
Source: Probes & Drugs

Targets (4):
- SOAT2 (sterol O-acyltransferase 2): cellular pActivity 4.24
- COPS5 (COP9 signalosome subunit 5): cellular pActivity 6.07
- TOP1 (DNA topoisomerase I): cellular pActivity 4.08
- XK (X-linked Kx blood group antigen, Kell and VPS13A binding protein): biochemical pActivity 4.39

Compound: ISOBUTYLSHIKONIN
